Organism: Mus musculus
Source: Gene Ontology annotations
Aspect: biological process
Evidence codes: IBA biological aspect of ancestor; IDA direct assay; IEA electronic annotation; IMP mutant phenotype; ISO sequence orthology; ISS sequence or structural similarity

Genes annotated directly (14):
- H6pd (hexose-6-phosphate dehydrogenase (glucose 1-dehydrogenase)): involved in, ISO; IEA
- Pcx (pyruvate carboxylase): involved in, ISO
- Noct (nocturnin): involved in, ISS; IEA; ISO
- Idh1: involved in, IBA
- G6pd2 (glucose-6-phosphate dehydrogenase 2): involved in, ISS; ISO
- Gck (glucokinase): acts upstream of or within, IMP (occurs in type B pancreatic cell; occurs in islets of Langerhans) PMID:9873043
- Mdh1 (malate dehydrogenase 1, NAD (soluble)): involved in, IEA; ISO
- Dcxr (dicarbonyl L-xylulose reductase): acts upstream of or within, IDA PMID:11882650
- Me1: involved in, IEA; ISO
- Fmo2 (flavin containing monooxygenase 2): involved in, IEA; ISO
- Cyb5r4 (cytochrome b5 reductase 4): involved in, ISO
- Idh2: involved in, IBA
- G6pdx (glucose-6-phosphate dehydrogenase X-linked): involved in, ISS; ISO
- Pgd (phosphogluconate dehydrogenase): involved in, ISO; IEA

Further genes annotated to more specific terms (23):
- Nadk (NAD kinase)
- Tkt (transketolase)
- Rpe (ribulose-5-phosphate-3-epimerase)
- Ncf1 (neutrophil cytosolic factor 1)
- Nudt17 (nudix hydrolase 17)
- Ncf2 (neutrophil cytosolic factor 2)
- Nmnat2 (nicotinamide nucleotide adenylyltransferase 2)
- Nnt (nicotinamide nucleotide transhydrogenase)
- Aldh1l2 (aldehyde dehydrogenase 1 family, member L2)
- Taldo1 (transaldolase 1)
- Prps2 (phosphoribosyl pyrophosphate synthetase 2)
- Nudt12 (nudix hydrolase 12)
- Nampt (nicotinamide phosphoribosyltransferase)
- Rpia (ribose 5-phosphate isomerase A)
- Acacb (acetyl-Coenzyme A carboxylase beta)
- Rbks (ribokinase)
- Prps1l3 (phosphoribosyl pyrophosphate synthetase 1-like 3)
- Shpk (sedoheptulokinase)
- Prps1 (phosphoribosyl pyrophosphate synthetase 1)
- Aldh1l1 (aldehyde dehydrogenase 1 family, member L1)
- Aco1 (aconitase 1)
- Pgls (6-phosphogluconolactonase)
- Tktl2 (transketolase-like 2)

GO term: NADP+ metabolic process
The chemical reactions and pathways involving nicotinamide adenine dinucleotide phosphate (NADP+), a coenzyme that interconverts with its reduced form, NADPH, in many redox and biosynthetic reactions.
Identifier: GO:0006739
Synonyms: NADP (oxidized) metabolic process; NADP (oxidized) metabolism; NADP (reduced) metabolic process; NADP (reduced) metabolism; NADP metabolic process; NADP metabolism
Parent terms: is a purine nucleotide metabolic process; is a nicotinamide nucleotide metabolic process
Child terms with annotated genes: NADPH regeneration (21); NADP+ biosynthetic process (5); NADP+ catabolic process (4)
